Phenotype: egg round
Species: Caenorhabditis elegans
Database: WormBase phenotype annotations
Description: The overall structure or appearance of fertilized oocytes that are laid has every part of their surface equidistant from the center.
Identifier: WBPhenotype:0000187
Parent terms: is a egg shape variable

Genes whose perturbation gives this phenotype (4):
- ceh-18 (Homeobox protein ceh-18;POU domain protein): (allele) WB:WBVar00088899
- emb-21: (allele) WB:WBVar00145369
- emb-18: (allele) WB:WBVar00145361
- emb-30 (Abnormal embryogenesis protein 30): (allele) WB:WBVar00145384
